Gene list: GOBP_NITROGEN_CYCLE_METABOLIC_PROCESS
Species: Mus musculus
Database: MSigDB 2026.2.Mm, GO biological process
Description: nitrogen cycle metabolic process
Exact source: GO:0071941

Members (15):
Agmat Arg1 Arg2 Asl Ass1 Cebpa Cps1 Fh1 Hs3st3a1 Hs3st3b1 Htt Ifng Nags Nr1h4 Otc
